# inositol-1,3,4-trisphosphate 6-kinase activity

Organism: Bos taurus
Source: Gene Ontology annotations
Aspect: molecular function
Evidence codes: EXP inferred from experiment; IBA biological aspect of ancestor; IEA electronic annotation

Catalysis of the reaction: 1D-myo-inositol 1,3,4-trisphosphate + ATP = 1D-myo-inositol 1,3,4,6-tetrakisphosphate + ADP + H+.

Genes annotated directly (1):
- ITPK1 (inositol-tetrakisphosphate 1-kinase): enables, EXP PMID:8662638; IEA; IBA

Identifier: GO:0052725
Synonyms: inositol 1,3,4-trisphosphate 6-kinase activity
Parent terms: is a inositol trisphosphate kinase activity
